Organism: Xenopus tropicalis
Source: Gene Ontology annotations
Aspect: biological process
Evidence codes: IBA biological aspect of ancestor; IEA electronic annotation

Genes annotated directly (5):
- gadd45a (growth arrest and DNA damage inducible alpha): involved in, IBA
- gadd45b (growth arrest and DNA damage inducible beta): involved in, IBA
- gadd45g (growth arrest and DNA damage inducible gamma): involved in, IBA
- rell1 (RELT-like 1): acts upstream of or within, IEA | involved in, IBA
- rell2 (RELT-like 2): acts upstream of or within, IEA | involved in, IBA

GO term: positive regulation of p38MAPK cascade
Any process that activates or increases the frequency, rate or extent of p38MAPK cascade.
Identifier: GO:1900745
Synonyms: activation of p38 cascade; activation of p38 MAPK cascade; positive regulation of p38 cascade; positive regulation of p38 MAPK cascade; up regulation of p38 cascade; up regulation of p38 MAPK cascade
Parent terms: is a positive regulation of MAPK cascade; is a regulation of p38MAPK cascade
Regulates: positively regulates p38MAPK cascade
